microRNA set: Stroke
Species: Mus musculus
Database: miEAA, miRWalk Diseases mature

microRNAs (3):
- mmu-miR-15a-5p
- mmu-miR-9-5p
- mmu-miR-497a-5p
